Organism: Saccharomyces cerevisiae S288C
Source: Gene Ontology annotations
Aspect: cellular component
Evidence codes: IDA direct assay; IEA electronic annotation

Genes annotated directly (2):
- NOP12 (rRNA-processing protein NOP12): part of, IDA PMID:17922018
- NOP13 (Nop13p): part of, IDA PMID:17922018

Genes annotated directly: part of, IEA (4):
- MAK16 (ribosome biosynthesis protein MAK16)
- MRT4 (ribosome assembly factor MRT4)
- NOG1 (putative GTPase NOG1)
- NUG1 (RNA-binding GTPase NUG1)

Further genes annotated to more specific terms (166):
AFG2, ARX1, BFR2, BMS1, BRX1, BUD20, BUD21, BUD22, CBF5, CDC4, CGR1, CIC1, CKA1, CKA2, CKB1, CKB2, CMS1, DBP10, DBP3, DBP6, DBP8, DIM1, DIP2, DRS1, EBP2,
ECM1, ECM16, EFG1, EMG1, ENP1, ENP2, ERB1, FAF1, FAL1, FCF1, FCF2, HAS1, HCA4, HMO1, HRR25, IMP3, IMP4, KRE33, KRI1, KRR1, LAS1, LCP5, LOC1, LTV1, MAK21,
MPP10, MRD1, NAN1, NIP7, NOB1, NOC2, NOC3, NOC4, NOG2, NOP1, NOP14, NOP15, NOP16, NOP19, NOP2, NOP56, NOP58, NOP6, NOP7, NOP9, NSA1, NSA2, PNO1, PRP43, PUF6,
PWP2, RCL1, REH1, REI1, RIO1, RIO2, RIX7, RLP24, RLP7, ROK1, RPF1, RPF2, RPL17A, RPL17B, RPL25, RPL27B, RPL34A, RPL35A, RPL35B, RPL37A, RPL37B, RPP0, RPS0A, RPS11A, RPS11B,
RPS13, RPS14A, RPS14B, RPS16A, RPS1A, RPS1B, RPS2, RPS26A, RPS26B, RPS3, RPS4A, RPS4B, RPS5, RPS6A, RPS6B, RPS7A, RPS7B, RPS8A, RPS8B, RPS9A, RPS9B, RRP1, RRP12, RRP15, RRP36,
RRP5, RRP7, RRP8, RRP9, RRS1, RSA3, SAS10, SLX9, SNI445, SNR17A, SNR17B, SNU13, SOF1, SPB1, SPB4, SQS1, SSF1, SSF2, TIF6, TSR1, UTP10, UTP11, UTP13, UTP14, UTP15,
UTP18, UTP20, UTP21, UTP22, UTP23, UTP25, UTP30, UTP4, UTP5, UTP6, UTP7, UTP8, UTP9, YBL028C, YMR265C, YTM1

GO term: preribosome
Any complex of pre-rRNAs, ribosomal proteins, and associated proteins formed during ribosome biogenesis.
Identifier: GO:0030684
Parent terms: is a ribonucleoprotein complex
Child terms with annotated genes: 90S preribosome (93); preribosome, large subunit precursor (60); preribosome, small subunit precursor (23); small-subunit processome (65)
